Organism: Candida albicans SC5314
Source: Candida Genome Database phenotype annotations

Genes whose perturbation gives this phenotype (1):
- DUR3 (Dur3p): null, homozygous diploid, classical genetics PMID:20884691

Phenotype: small molecule transport: decreased (urea)
Parent terms: is a small molecule transport: decreased
